P-body assembly
Gallus gallus, Gene Ontology annotations

The aggregation, arrangement and bonding together of proteins and RNA molecules to form a cytoplasmic mRNA processing body.

Identifier: GO:0033962
Synonyms: cytoplasmic mRNA processing body assembly; P body assembly
Parent terms: is a membraneless organelle assembly
Aspect: biological process
Evidence codes: IBA biological aspect of ancestor; IEA electronic annotation; ISS sequence or structural similarity

Genes annotated directly (6):
- DDX6 (DEAD-box helicase 6): involved in, IBA; ISS
- EDC3 (enhancer of mRNA decapping 3): involved in, IBA
- LSM14A (LSM14A, mRNA processing body assembly factor): involved in, IBA; IEA
- LSM4 (LSM4 homolog, U6 small nuclear RNA and mRNA degradation associated): involved in, IBA
- PATL1 (PAT1 homolog 1, processing body mRNA decay factor): involved in, IBA; IEA
- PATL2 (PAT1 homolog 2): involved in, IBA

Genes annotated directly: involved in, IEA (5):
TNRC6A, AGO2, RC3H1, DYNC1H1, EIF4ENIF1
